microRNA: mmu-miR-3109-5p
Species: Mus musculus
Database: DIANA-TarBase v9

Targets supported by HITS-CLIP (3):
Chd7, Purb, Acvr1b
